# TG(18:3(6Z,9Z,12Z)/14:1(9Z)/18:3(6Z,9Z,12Z))

Organism: Homo sapiens
Source: Harmonizome dataset HMDB Metabolites of Enzymes
Set type: metabolite
Association: protein-metabolite associations by manual literature curation
Measurement: association by literature curation

Genes (34):
APOA1, APOA4, APOA5, APOB, APOC3, APOE, CD36, CEL, CES1, CETP, CPT1A, CPT1B, CPT2, DGAT1, DGAT2, LIPA, LIPC, LIPE, LIPF, LIPG, LPL, MGLL, MOGAT1, MOGAT2, MOGAT3,
MTTP, P4HB, PLB1, PNLIP, PNLIPRP1, PNLIPRP2, PNPLA3, PNPLA4, SLC27A1

Link: http://www.hmdb.ca/metabolites/HMDB52943
